# Joubert Syndrome 2

Organism: Xenopus tropicalis
Source: Alliance of Genome Resources disease annotations
Evidence codes: IEA electronic annotation

A Joubert syndrome characterized by molar tooth sign on brain MRI, hypotonia, developmental delay, oculomotor apraxia, and breathing abnormalities that has material basis in mutation in the TMEM216 gene on chromosome 11q12.2.

Associated genes (1):
- tmem216 (transmembrane protein 216): implicated via orthology, IEA based on TMEM216 (Hsa)

Identifier: DOID:0110988
Synonyms: Cerebellooculorenal syndrome 2; CORS2; JBTS2; JOUBERT SYNDROME TYPE 2
Parent terms: is a Joubert syndrome; is a cystic kidney disease; is a Eye Abnormalities
